very long chain acyl-CoA dehydrogenase deficiency
Homo sapiens, DISEASES (Jensen lab), knowledge channel; confidence from 1 to 5

A lipid metabolism disorder that is characterized by deficiency of the enzyme very long chain acyl-CoA dehydrogenase that results in the inability to convert very long chain fatty acids.

Identifier: DOID:0080155
Synonyms: ACADVL; ACADVLD; ACADVL-RELATED DISORDER; deficiency of very long-chain Acyl-CoA dehydrogenase; very long-chain Acyl Coenzyme A dehydrogenase deficiency; VLCAD-C
Parent terms: is a muscular disease; is a lipid metabolism disorder; is a mitochondrial metabolism disease

Genes annotated directly (1):
- ACADVL (acyl-CoA dehydrogenase very long chain): confidence 5, MedlinePlus
